Organism: Homo sapiens
Source: ChEA3, Enrichr query co-occurrence library
Content: the 300 genes that most often appear with the factor in gene lists submitted for enrichment analysis

Co-occurring genes (298):
MYF6 BHLHE40 MYOD1 MYOG TINAGL1 EGR1 AURKB FOS EGR2 CXCL10 DLEC1 ANKRD1 CPA4 PAX7 GATA3 TWIST1 ACTA1 ACTC1 ATF3 DDR2 OSER1 KLF4 SFRP2 DMTF1 LHX8
CCL2 PITX2 TBX3 RUNX1 PPARG CCN2 PAX3 CDH19 ID3 NR2F2 NCOA3 MYC CDKN1A BMP4 CDH11 SOX11 FZD9 DLX5 LGALS3 FOSB KCNJ2 SIX1 MRTFA ZIC1 ESR1
SERPINE1 JUNB EBF1 PTP4A3 COL1A1 FOSL1 RGS18 MYL2 MYL1 HECA CHRNA1 MYB CCN1 TAC1 HOXD10 SNAI2 PTGS2 MAFB SNAI1 GADD45G KHSRP LEF1 ISL1 IL6 RRAD
DUSP29 MSC CA3 JUN CACNG1 CADPS2 ALX4 HOOK2 MYH3 ASCL1 MOCOS MEF2C C1QTNF3 POLR2D NR4A1 NPPC SOX9 LGALSL COL3A1 PRDM1 MYH8 SOCS3 DKK2 LPAR1 PLPPR3
MYBPH FOXC2 DKK1 TFAP2B NR5A1 RYR1 SLC6A2 KLHL40 TGIF1 EYA1 SERPINB8 NEUROD1 PAX5 FOXG1 GLI3 BMP2 DES VSIG2 MMP2 DUSP6 WNT5A MYOT GFI1 CXXC1 IGFBP3
DUSP12 ACTA2 HAND2 MEIS2 ADH7 TNC SGK1 RXRG COL11A1 EYA4 SIM1 CAVIN2 TBR1 S100A8 EN1 S100A9 MMP13 TCF21 DCN B3GALT2 NR4A2 IGF1 MEOX2 FST MYH2
SOAT2 IER3 CXCR4 CACNA1S PCDHB16 CPAMD8 PON1 ZBTB16 FOXA1 THBS1 FOXA2 TNNC2 CCND1 KERA GLI1 PGF PITX1 PROX1 POSTN CYP1B1 SLC7A11 GC HOXA5 EOMES ALX1
KLF5 MAFF CIDEA ERBB4 SERPINB2 FMO4 DPT TNFAIP6 PAX6 PTX3 FOXD3 CXCL12 SMAD3 TSPAN8 TNNT2 HOXD12 FRZB MMP9 NOL6 NOG TNNI3 LGALS12 PAX9 NR2F1 HAS2
CYP21A2 GBX2 SMPX HEY2 MYH1 EBF2 CELSR1 ADAMTS1 KDR WT1 CASQ2 MYOM2 IRX3 ADIPOQ GATD3 CKMT2 PTGER2 HESX1 EGR3 EFNA2 SOX2 CDX2 CDH15 COL12A1 CITED2
CSTB LUM MEOX1 BDNF FGF13 MSX1 GSC MSX2 COL2A1 MAP1B RGS2 TBX15 CACNA1A C1QTNF1 HAPLN1 MB HOXC4 SIM2 ABCB1 COL6A3 HHAT PRRX1 ID1 PEG3 TNNT3
H19 MYH4 MYH6 IFIT3 LRIG1 PKHD1 AREG MKI67 TRPC6 NCAM1 CDX4 ACTN2 HOXC8 FABP4 CAV3 CSRP3 SLC10A2 DPYSL2 AHR EDN1 MYH7 RUNX2 PDE1C HOXA10 ANK1
TNFAIP3 HAND1 POU1F1 GLI2 FMOD PTPRR VGLL2 TCF7L1 MYOM1 RARA IGFBP5 NFIA CXCL3 GADD45A IL12RB2 LPL MAF MMP3 LHX1 MYCN SP8 GDF10 LOX

Transcription factor: MYF5 (myogenic factor 5)
